GO term: blood coagulation, fibrin clot formation
Species: Macaca mulatta
Database: Gene Ontology annotations
Description: A protein activation cascade that contributes to blood coagulation and consists of the cascade of enzymatic reactions initiated by physical damage to the wall of a blood vessel, leading to the formation of a formation of a fibrin clot at the site of the injury. The process also includes numerous positive and negative regulatory events.
Identifier: GO:0072378
Parent terms: is a protein activation cascade; part of blood coagulation
Child terms with annotated genes: blood coagulation, intrinsic pathway (6); blood coagulation, common pathway (1)
Aspect: biological process
Evidence codes: IBA biological aspect of ancestor; IEA electronic annotation

Genes annotated directly (3):
- F13A1 (coagulation factor XIII A chain): involved in, IBA; IEA
- FGB (fibrinogen beta chain): involved in, IBA; IEA
- FGG (fibrinogen gamma chain): involved in, IBA; IEA

Genes annotated directly: involved in, IEA (5):
- FGA (fibrinogen alpha chain)
- THBS1 (thrombospondin 1)
- FN1 (fibronectin 1)
- F13B (coagulation factor XIII B chain)
- FBLN1 (fibulin 1)

Further genes annotated to more specific terms (6):
APOH, F8, GP1BA, GP1BB, GP5, GP9
